# Equinovarus deformity

Organism: Homo sapiens
Source: Human Phenotype Ontology gene annotations

Genes with this phenotype in their diseases (16):
- ATP6V1B2 (ATPase H+ transporting V1 subunit B2): DOORS syndrome (ORPHA:79500, very rare)
- COL25A1 (collagen type XXV alpha 1 chain): Neurogenic arthrogryposis multiplex congenita (ORPHA:1143, occasional)
- COPZ1 (coat protein complex I subunit zeta 1): severe congenital neutropenia 12 (OMIM:621439, 1/1)
- ERCC6 (ERCC excision repair 6, chromatin remodeling factor): De Sanctis-Cacchione syndrome (OMIM:278800, 2/2)
- ERGIC1 (endoplasmic reticulum-golgi intermediate compartment 1): Neurogenic arthrogryposis multiplex congenita (ORPHA:1143, occasional)
- FARS2 (phenylalanyl-tRNA synthetase 2, mitochondrial): Autosomal recessive spastic paraplegia type 77 (ORPHA:466722, occasional)
- HADHA (hydroxyacyl-CoA dehydrogenase trifunctional multienzyme complex subunit alpha): Mitochondrial trifunctional protein deficiency (ORPHA:746, occasional)
- HADHB (hydroxyacyl-CoA dehydrogenase trifunctional multienzyme complex subunit beta): Mitochondrial trifunctional protein deficiency (ORPHA:746, occasional)
- KCNK3 (potassium two pore domain channel subfamily K member 3): developmental delay with sleep apnea (OMIM:621402, 1/9)
- LMX1B (LIM homeobox transcription factor 1 beta): Nail-patella syndrome (ORPHA:2614, frequent)
- PMP22 (peripheral myelin protein 22): Charcot-Marie-Tooth disease type 1E (ORPHA:90658, occasional)
- RBMX (RNA binding motif protein X-linked): Severe X-linked intellectual disability, Gustavson type (ORPHA:3078, occasional)
- SCYL2 (SCY1 like pseudokinase 2): Neurogenic arthrogryposis multiplex congenita (ORPHA:1143, occasional)
- SLC26A2 (solute carrier family 26 member 2): Atelosteogenesis type II (ORPHA:56304, frequent)
- TBC1D24 (TBC1 domain family member 24): DOORS syndrome (ORPHA:79500, very rare)
- VPS13A (vacuolar protein sorting 13 homolog A): Choreoacanthocytosis (ORPHA:2388, occasional)

Identifier: HP:0008110
Parent terms: is a Hindfoot deformity
